Gene set: anterior olfactory area, dorsal part
Species: Mus musculus (genes given as human orthologs)
Database: Harmonizome dataset Allen Brain Atlas Adult Mouse Brain Tissue Gene Expression Profiles
Set type: tissue
Association: gene-tissue associations by differential expression of gene across tissues
Measurement: gene expression by in situ hybridization

High expression (1130):
ACOT4 TMEM52 S100G ZNF407 ZBTB39 LRRC66 SHC4 OR13J1 FGF4 PBK ETFBKMT NECTIN1 MEI4 IL1RN TRIM40 MAB21L3 RAB3D OR10S1 INTS2 CNGA1 TRIM60 IL1A OR1L6 LRR1 KRT6B
SLC6A19 LIPT1 HTR7 RAB44 OR4D6 OR10A2 RNF133 MGME1 OR52B2 GRK4 OR1Q1 FPR2 RAPSN LIN54 SLITRK4 TMEM181 HNF1A C1orf52 STEAP3 SULT2B1 CHMP6 LRRC30 C1orf162 OR10C1 TRIM6
TNNT2 ABCA12 GATA1 FAM91A1 TMPRSS15 IL20RB GABRR1 DPP4 FAM229B TCF15 CIMIP4 CIDEA CYTIP MS4A2 CHST9 RAB11A GATC SLC22A14 SIRPB1 ZNF286A KIF20A RHOF TRAPPC3L ATM ALAS2
OR1B1 PRIM1 ADAM33 MAP2K2 C4orf36 SPIC GADD45G ACOT1 FIGLA VPS50 OR2V2 OR6B1 CLEC10A CDH16 GNGT1 OSR2 ADAMTS7 CACNA1S PROM1 LIPH BRPF3 SERPINA5 MTR ACVR2B UQCRQ
CNGB3 MMP21 ERICH6 LYZL1 TAF12 NEU4 HSPBAP1 SPATA22 FABP4 NDST4 PI4K2B TAS2R31 DEPDC1B LYPD5 CD70 PCSK5 PUS3 ACTL7A FBXO4 TSHB HAS2 REC114 NPHP1 ZNF558 NR2E1
LCN6 RORC CES5A GOLGA4 OR8D4 FIRRM KRTAP15-1 PLIN1 CHST6 NXPE4 TRIM45 SASH3 CCDC122 SNAPC2 LYG2 TGM6 CCDC57 MED22 DLX4 ACTL6A FAM47A LAS1L OXTR GPR141 YDJC
DPEP2 OTX1 DOK7 ACOT9 METTL24 ANGPTL4 PLEK OR7A17 UBN1 CYP4F2 CABP2 PKP4 A3GALT2 DOCK8 HOXA6 GP6 TMC2 LCN10 NEK8 NHLRC2 SLC11A1 MKRN2OS EXOC3L4 IGFBP1 METTL5
CNTLN EHF KCNK4 DNAJB9 TEX35 SLC22A16 GORAB SNX18 MEIOC CXorf65 DCLRE1A NOTO HNF4G KIRREL2 SLC67A2 SSUH2 CPA5 TADA2A PGLYRP3 SRD5A2 CSF2RA CASP16P NINJ2 ZNF595 UXT
GPRC5A COX15 COL4A4 H3C15 SLFN12L NCAPG2 PIERCE1 NPC1L1 FLVCR1 NUP133 GRIA3 PTN ZSCAN21 SLC16A8 HK3 ABT1 RASSF10 VCL CHAC2 SLMAP C1QTNF4 PTPRH BLOC1S3 RASL12 TAS2R10
VSTM2B ZFP62 PNLIPRP1 ADCK1 FGF16 GLTPD2 SNAPC5 FCN1 ZNF469 OR52L1 ADAM20 SLC7A7 C11orf91 RALGPS1 ZP3 XKR4 LMLN NASP BPI AP1M2 ROBO2 ABCC8 AKAP14 MYOT DNAJC5G
CDKN2A SPMIP9 SLC16A5 AMBP HPSE UBQLN3 IFITM5 CACNA2D1 LBR OR7C1 DDR2 PRP4K PRDM1 RAB23 ERI1 SRD5A1 IL36B WNT7B RHAG TECRL CLEC12B ATXN3 CYP27B1 HSF5 SAPCD2
ZNF800 SIRT1 LLPH BPIFA2 CYCS PRMT6 LPAR6 WDR25 SEC14L3 RPL7L1 FZD10 KISS1 PRCP OPCML EEF1AKMT2 INAVA C5orf46 MED9 H1-3 ARL13A ZBED5 CCDC157 SIX5 C9orf43 SELENOV
B3GNT3 GZMA GTPBP2 RBM22 NBEAL2 OR56A4 GPR156 ARSI SCGB1A1 NDC80 OSMR EFNA4 CDC42SE1 ZFYVE21 SLC17A5 NLRP9 SAG CCDC185 HNRNPR FOSL2 METTL27 SLC12A1 PRRT4 CENPE NDUFAF8
OR6K2 SEMA4B KRTCAP3 EZH2 BPIFB4 PDSS2 B3GAT1 KIAA0040 DCX OC90 TREM1 TNFRSF8 TLR2 CCN3 LARP7 BRINP2 ZNF471 TRIP6 PEMT CEACAM19 KRT36 LRP5 CR2 CCL5 SLC2A8
EGLN3 NPHS1 SMIM20 DUSP23 ACYP1 UMOD FTMT KLHL31 PRR15L PIERCE2 MARS2 USP12 MS4A13 AURKC CHRNA10 SULT6B1 GPR3 CEP57L1 TIPE1 MAP4K1 INHBA PSAPL1 CIAO2A BEND7 ARF5
KDM4C CHSY1 DNTT TBC1D21 BCDIN3D MYO3A MCTP1 ZWILCH CCNYL1 TMEM40 MCL1 KLF11 C17orf67 MYH3 CENPO OR2T6 PNPLA1 BHMT2 SYNGAP1 LTBP1 HIVEP3 CDH10 PLAC8L1 PNPLA5 GAL3ST2
ZBTB41 MRPL41 OR56A3 INTS10 DPY19L1 CDK18 NOXA1 NDNF GARIN5B KCNU1 RIMS4 CIB1 PCDHA9 GNG4 GLIPR2 MRPL38 GLOD5 GALNT7 SOX9 DUSP2 DDX3X SPNS3 TIGD5 HEXD LAMA3
OVCH2 TOMM40 NEIL1 CACNA1D BPIFB6 STRA13 ERICH1 RNF212 UGT2B17 RASA2 USP42 RNF169 C1QTNF7 SPRED3 TFPI2 TMEM231 GLYCTK DHRS9 TDRD5 KCNB2 TAAR6 NTRK2 GK HES1 SMYD1
ACSS3 FAM120C MFSD2B ATP23 DUOX1 MGAT4C PBX3 MED13L MYCBP GBP3 NEUROG2 GDF2 CERS3 CCDC154 KNG1 BCL11A CIMIP5 PPIL4 FCAMR CFAP90 ZIC3 ARRDC5 SLC9A9 PPFIBP1 BMP2K
CACFD1 DMAC1 NEIL2 NDST3 C1orf146 PRDM4 SNW1 SLAIN2 CRABP1 SNX10 CD300LD AKAP7 SCHIP1 CETN1 VAMP5 SNTG2 SLC51B C20orf173 KIF26A LRRTM4 CHCHD5 ANKRD1 CFAP77 CEP295 PUM1
SENP1 SOX4 PM20D2 FOXA3 AMPD1 NIPAL2 EPPIN ITGA1 MDH1B FANCB RFC2 LARGE2 GJB4 CFAP299 INS GHDC S100A8 PTGER2 SPMIP8 OTOP1 UBE2W SLC35F2 PLPP5 MTFP1 PTP4A1
POLR1H GEMIN6 GSTM1 BBS1 TXNDC17 TCEANC PRSS12 CCDC27 SIGLEC1 ENDOU FAM174C NEUROG3 LRATD1 TRIP13 GXYLT2 ACP7 TNFSF15 RNF183 SMIM8 TBPL1 KRT82 SEPHS1 RINT1 TMEM69 ARHGEF16
MAS1 ACADM TFAP2E PLPPR5 CD40LG SERPINB7 SLC9B1 TKTL1 LRIT1 MMP7 IGSF1 CDH1 SCGB3A2 BUB1B POLD3 DRD3 PRPSAP1 PTPN21 KLK9 MAGEB18 LGR6 SLFNL1 TNFSF4 RBPMS RNASEL
RTN4 VWDE CSGALNACT1 AFG2A NMB BACH2 C3orf18 BOLA1 BRK1 LIG4 IKZF4 ABCG8 INCA1 DNAL1 ADGRB1 LCN8 ARL14 ASB10 YES1 ADAM21 SMARCAD1 CMTM2 NAV1 DMRTA1 CRB1
ELP4 OR1L8 AP4E1 SEMA3A LGSN STXBP3 ACR KIF2A IPO13 ZNF778 CRY1 C6orf163 OIP5 RAC2 OR10V1 PIK3C2A GDPD4 PCDHA3 KIF2B CDK13 GEN1 HARS2 USF3 ENTPD8 MALL
TUBD1 SCYL3 TSTD2 SLC16A12 DLGAP2 TBC1D30 GAREM1 TPR ZNF780B CYP3A7 TATDN3 PTBP2 FRMD6 ABCB4 ZNF43 KANK3 PEX26 BTG2 BOLL OR4K5 CD3D CD300LF CALCRL TFF3 ANKEF1
TOP2B TBC1D23 CYP2C9 ZBTB34 PTP4A3 ARHGAP45 NCCRP1 KLRB1 SLC43A3 PRSS45P OOSP2 KCNH6 GKN1 TMEM217 BTRC OTOS SLC26A5 ASB12 GADL1 PCDHA5 QRICH2 SLC25A38 PDE6H DMRT1 ELF3
LOC152586 FBLN2 GNRH1 PPEF2 LYPLAL1 MMP1 NHLRC3 YBX1 GRAMD2A SHROOM4 RASA1 LY6G5C RNF7 UPF3B PDE6B SLC12A4 ADAD2 DEDD DTYMK RB1CC1 CACNG8 TADA3 CPSF4L TEX44 TSPAN7
OTOA IL5 RBM45 KRT1 SPAG11B OXGR1 HFM1 SETDB2 KLHL32 ZSCAN12 DGKZ GNA14 AADACL4 SH3TC1 C11orf96 SNAI3 SFRP4 FBXO48 KCNK6 DPPA2 PSMA8 HDDC2 TP53I13 PCDHA10 TENM4
PRSS16 CRMP1 ENDOG SLCO4C1 PAX1 DUSP22 CHD9 TRPA1 ISM1 RIPK2 HEATR5B CBL NUP188 TMEM107 LOC102723899 GDF15 GCNT1 ZNF496 NME6 ATP12A ARHGEF28 BRAP CAPG MARVELD2 TRPM1
NLRP3 RRAGA PTPN2 COG3 CCDC80 SLC35D2 GRIA2 UPP2 ITGB6 RAD17 FLJ22184 SYCE3 SMYD4 IRAG2 ZDHHC11 GKN2 KCTD13 NMT1 TRMT1L HERC4 ADAM18 PHF21A PCDHB5 ZNF14 AFF1
STX2 OR4K1 GSDMA POLR1F MEIOB TRMT13 GOLGA7B KCNV1 DLL1 DCLK1 SYT17 FRY CDHR1 NEUROD4 UBR3 MBOAT1 ZFP2 TUT4 LRP2 ZEB2 TLR1 SORCS2 CTNND2 XCR1 CRLS1
TMEM54 FAM163B POLR2F TDRD6 GIPC2 EMP1 OCEL1 CCDC88A SIRT4 DKK1 PLAU CD2BP2 MRGPRX1 NEDD1 RAB32 CEP89 SHLD2 PPARA PPM1E HMCN1 QRFPR SLC60A1 RIPK1 ACP3 TERB2
PNP KBTBD12 EDN2 TAS2R13 SLC15A1 CDH17 RAB19 MYO1G LUC7L3 MAP6D1 TSPEAR IL40 PRPS1L1 KCNIP3 ETF1 SERPINB2 DNM1 DEUP1 CCR10 ZNF668 CDON ANKRD17 GPRIN1 DUOXA2 TSPAN31
PCDHGA11 CAMK1 CSN3 VGLL2 TNFRSF18 MAGEB1 NSUN4 SI TM7SF2 JPT1 KCNA7 VRK1 EOMES FITM1 SLC13A2 OR4K2 CRPPA KEL LCN2 OR10Q1 CCDC175 ABCC12 CHAC1 SLC35F5 TBC1D14
PIN1 INHBC CYB561D1 CCNA1 AURKB BRME1 GPR132 LDLRAD4 GPR65 PIK3AP1 NUDT7 ANKRD60 NFKBID RBM11 SV2B LDHC SLC30A1 CPA4 DCLK2 PPP1R21 KANK1 TNKS2 USP51 HUS1B COLEC10
FER1L5 B3GNT8 PCDHB1 HILPDA OTUB2 SIAH1 IQCE TGFBR2 VWA2 TRIM44 NUP155 ALDH9A1 DCLRE1C MXD1 GZMH PMS2 SLC2A10 CD177 SELP IL5RA LEP SCGB3A1 CAMSAP2 GBP5 SSPN
CLEC7A THEMIS CRTAC1 TAS1R2 TTPAL COQ8A BTAF1 FCHO1 TSSK2 NEB CHIT1 STX11 GALNTL6 SSMEM1 SERPINI1 MSRB3 OSBPL11 BCL2A1 FBXO34 DSCAML1 PLEKHA2 ZNF583 SLF2 SNCA ZNF426
PCNA ZKSCAN5 ADAM2 KIF11 MN1 IQCK OCIAD2 BCORL1 PLA2G1B PRSS21 CYP2C18 ATP2B4 AQP7 PSMC3 TMEM236 SYNPR CATSPERD KCNK9 NGF LCP2 WNT5B DUSP6 PTX4 GLMN UGT2A1
ASCC3 DCSTAMP PGK2 WDR38 FGD1 TBC1D32 ART1 CCDC73 NEMP2 ATP6V1G3 C8G TAFA4 MATN2 PARP9 SUCLG2 TNNC1 TMOD4 NUBPL C1QTNF3 NLRP6 SCAP C1orf185 TAF6L KERA TCP11L2
LYZL4 CAP1 CD22 KRT7 CPB2 SIPA1L1 EFCAB6 TBX22 TMEM215 MCM7 PLCH1 ABR CFL1 TNIK CDIN1 REG1A NAT8B FGFR4 KIF16B NTN3 CTSE KRT5 USP13 FGF7 IGSF21
FAM171A1 BAK1 FSCN3 PTGES CHST1 C5orf34 FAT3 UBQLN4 LY96 RAD51C C16orf96 CHRNA2 ORC4 FAM234B TNFRSF10A CCDC9B PDE4DIP FMO2 C8A SLC38A11 PTPN1 PALM3 LMCD1 VWC2L CDCA8
GGPS1 WNT7A OR1I1 DCP1B DYNLT2B CD36 HEPACAM2 LOC100505767 TUBAL3 CARNMT1 HOMER2 TFEC PPP1R3B AQR CCND2 HACE1 AMN1 RHOH RAP2A TNFSF8 KYAT1 NAB1 IRF2BPL IDO2 ZBTB33
IL11RA SRR RAB11FIP2 GINS3 CHST14 ARL15 CNTROB PEBP4 GATB CD164L2 HAT1 ITIH1 GNAI1 CACNA1E GRB2 CXADR CXXC1 TENT5D PLEKHM3 STK40 MFGE8 RPS6KA4 INSC MYORG GDPD5
PRPF38A WDR47 SIRPA ALKBH4 MAB21L4 MFAP5 GRAMD1B PTPRJ BLVRB EMID1 IMP4 SLC6A14 HCN3 NAA25 RANBP17 PACS1 AGBL2 NID1 SP8 RBM44 AMN CPNE8 DDN BCL6 SH3BP2
APH1B LOC730159 FOS SPATA25 LRRC26

Low expression (472):
ATP4A, CAVIN1, SPATA4, PPARG, RETSAT, MAFG, STAT1, LAMB2, KCNMB1, EFEMP2, GPR87, CREBRF, MYL2, SLC2A5, M6PR, PNPLA2, BMP15, KXD1, DYNLT5, PLAAT3, TAF13, ALDH1A1, ENTPD3, CCDC68, OASL,
CSTB, CLIC6, COMMD8, SCARF1, TEAD1, BLMH, LIPT2, ADAMTSL2, PGPEP1L, ERCC5, ENPP6, MSN, ITK, NOP53, NKG7, TMBIM4, SLC4A2, RBMS3, LTBP3, DIP2C, TRIM28, UBE2L6, MEGF11, CLCN5, HPN,
PPARD, RNF115, ELOVL1, SMG6, CCND3, AMPD2, PRICKLE3, OTX2, CUBN, LAMTOR2, SRSF11, SPTA1, MRPL47, DCN, TRMT112, IL33, GABPB2, TIMM17B, NIM1K, KAT2B, POU2F1, MRAP2, APCS, ZNF521, ECHS1,
PYGM, HSCB, ADPGK, NXN, MDK, SFXN4, NFKBIE, SNX12, SAMD4A, NKRF, ECI2, TNFSF14, C19orf81, MAB21L1, FOXL1, LRRCC1, HIGD1B, ORC3, PDIA4, TMEM43, RABEP2, IFNG, POLD1, BPIFC, AP5S1,
TMEM208, GRAP, GPR75, RXYLT1, C19orf44, TRAF7, ERAL1, MRPL22, PDK3, DSG3, ZNF35, CRYBB1, SMIM1, EPCIP, WASHC4, TMEM39A, SERPINI2, ATMIN, CDC25A, EBF1, SPATC1, EVA1B, LAT, UBE2D2, NDST2,
TSC22D4, MFSD1, NLRC3, G6PC3, PHAF1, RHOJ, ETNK2, UNC45B, HJV, BDKRB2, RASAL3, RBPMS2, DRAM2, SPR, TMC7, HCRTR1, CBR3, RHOD, ENKD1, PROX2, BLOC1S1, TAGLN2, UNCX, ELMOD3, FOXO4,
ALKBH2, SHARPIN, MAD2L1BP, CGNL1, PRODH2, GLB1, CREBL2, TAB1, CYP4F22, ANKRD55, IRAK3, TNNI1, IRX2, HNF1B, FCER2, PPIP5K2, SYAP1, RIDA, CCR5, AIFM2, AGPAT2, AGMAT, COLGALT1, UCP3, ETFA,
IMPG1, NEXN, GALM, USPL1, ZZEF1, HDHD3, ARHGEF40, IRX1, LETMD1, ADPRHL1, DENND4B, MTRR, GNB1L, BRD7, WWTR1, SEPTIN14, HSPB8, CD209, NR1I3, S1PR3, NFKB1, DENND2C, CA5B, GSS, SGK2,
PRSS42P, SAMHD1, TSLIG1, DHRS13, NME4, MITD1, BMP4, SNCG, WFDC9, DRAM1, MYOF, GAB1, MRPL10, OLIG3, ST8SIA4, LYZL6, CTNNA1, GSDMD, BOC, NSMAF, DNAJC3, HNF4A, PAM16, YIF1B, PPOX,
CIAO1, H2AZ2, PCDHB16, EML3, HES3, RORA, IFNGR1, SMO, ZFX, GM2A, OLFML2B, WASHC3, PYCR3, NRM, VPS18, IL1R1, ZNRF4, CCR2, ALX1, NR1D1, F8, ALDH18A1, FAM149A, FAM76B, ETS1,
SMAD5, FAN1, TSPO2, SPINK5, SLC29A1, CCDC15, PGF, ADAD1, ATG10, GABRA6, A1BG, ZDHHC20, CNTRL, ZC3H12C, MIF, DPEP3, HOXA9, MBNL1, TMED1, FAM217A, CCL19, KLHL36, AS3MT, TTLL9, RCAN3,
ABRACL, NPBWR1, HOXC4, ANKIB1, EPHB4, POLR2K, CA5A, SNX31, HES7, TNS1, FLNB, VSIG8, PCNX3, DUS2, GRK1, COL14A1, NHLH2, PSTK, MPP4, ME1, BTD, ACY1, FOLR1, OR51D1, LY6D,
GSTM4, NLRC4, TAT, IL20RA, ZNF142, FBN2, PARN, CPT1A, TYW2, DNASE1L1, MARCHF2, EIF1B, STARD10, MRM1, GPATCH2, CFAP276, CCT8, ZC3H14, SDK1, YIF1A, AGTR2, NAT8, SLC1A6, FSHB, ANKS6,
POU2AF1, CCDC70, PNPLA7, ATP6V1G1, HK2, HAX1, ACTL9, ESPNL, SUPT3H, LFNG, RHBDD1, TRIM29, BTLA, DNAJC1, GUCA2A, VSIG10L, USP10, CREB3L1, PDLIM2, CDX2, PLIN5, SINHCAF, VKORC1L1, ELOVL2, C2CD2,
IL6ST, GPX1, SLC26A2, CFB, LRPPRC, DBP, MAP3K8, EPHA1, COL15A1, MMP8, IFT46, ATG2A, OR4D5, STIL, SLC35G2, TMPRSS11E, CCL28, DGKQ, MRPS35, NAT9, EFNA5, HTR4, CREB5, BTC, CHST3,
MYO1C, POLM, GPR108, PTPRCAP, RUNX3, STOML3, LOX, COL1A1, ZSWIM7, GJD3, NOTCH4, SPINT4, ETFRF1, TMEM177, SERPINB12, MORC3, CDYL, TLX1, HIGD1C, MOB2, ADGRG3, HMX3, COG5, REC8, GRSF1,
ADCY3, PGD, ANKRD27, SUN5, OFD1, FAM89B, SCN9A, LGALS4, DNAH9, SZT2, DGKK, SPAG4, PIGP, SYT8, FOXB1, AMIGO3, IL12RB1, GBP4, ABHD15, PIWIL4, SLC35H1, ASPG, GALE, CYSLTR1, IL33R,
GOSR1, HMX1, NUP37, PRPS2, PTGR2, CPED1, MMGT1, PHKG1, EDN1, ZIK1, VARS2, CBFB, ARMC12, SLC5A9, LDLR, TNS2, WRAP73, MRPS10, NCR1, SUOX, TTC21A, CPTP, NT5C1B, PAXBP1, B3GALT5,
EPHA8, QNG1, HSPB7, WRN, ST6GALNAC1, RABL2A, TEKT1, KLHL24, ADCY7, TRABD, SPEM1, STARD9, RAP2C, SLC6A18, TAF1A, FBXW8, TCIM, BBOF1, COPRS, COX18, CCL24, CC2D1B
